# sax-3 (Protein sax-3)

Organism: Caenorhabditis elegans
Source: TransmiR v3, ChIP-seq

Level 1: binding at a predicted promoter (22):
- cel-mir-356a
- cel-mir-5549
- cel-mir-8186-1
- cel-mir-2221
- cel-mir-60
- cel-mir-5595
- cel-mir-8210
- cel-mir-1830
- cel-mir-52
- cel-mir-246
- cel-mir-74
- cel-mir-239a
- cel-mir-249
- cel-mir-1829b
- cel-mir-84
- cel-mir-230
- cel-mir-73
- cel-mir-48
- cel-mir-1832a
- cel-mir-34
- cel-mir-8192
- cel-mir-4929

Level 2: binding at a promoter supported by high-throughput data (12):
cel-let-7, cel-mir-56, cel-mir-64, cel-mir-66, cel-mir-241, cel-mir-2215, cel-mir-54, cel-mir-55, cel-mir-2207, cel-mir-65, cel-mir-229, cel-mir-8186-2
